# hsa-miR-508-3p

Organism: Homo sapiens
Source: Harmonizome dataset TargetScan Predicted Nonconserved microRNA Targets
Set type: microRNA
Association: target gene-microRNA associations predicted using nonconserved miRNA seed sequences
Measurement: association by computational motif search

Genes (203):
GAB1, SLC38A1, MINPP1, ANXA10, ZC3H11D, PTPN9, LRTM3, UPRT, CFL2, APOBEC2, ZNF780A, CCL1, GRPR, ODAM, PSG5, HEXB, PLCXD3, PTGR2, SLC26A7, ZC3H12A, ZNF14, RARS1, IFNE, RARRES1, ANGPTL3,
SMCHD1, PHF8, COMMD10, SNX9, HGF, NUFIP1, AMDHD1, TSHR, AMELY, TMEM123, CA3, RUNX1, ADAM28, C1orf185, DFFB, MIA, SULT1C4, GNRHR, ARSF, COA4, NID2, PRSS56, FBXO8, RBBP4, SMIM15,
GALNT11, DDX4, LAMP5, LMBR1, GLYAT, NR1H2, ZNF558, EDIL3, EPS15, ZNF397, TPCN2, VCP, OXNAD1, TMBIM4, PTGS1, CILK1, FGF12, ABI3BP, DYNLT3, TLCD4-RWDD3, LHX8, SLC36A3, NAA11, NEK10, ENTPD1,
CGA, CFAP97, DNAAF6, UPB1, PABPC4L, GSTA1, SPATS2L, KLF4, FAM135A, LIMS1, RGS13, SP3, LPXN, MYO1B, TNNI1, TENT5A, SRPK2, ZNF697, PUS7L, NDUFAF6, SLC25A46, SUB1, LRP12, MYEF2, PRSS53,
GABPB1, GRIA2, TTF2, GSTA2, TFB1M, POLR1G, SIX1, GOLGA6L10, FRG2C, CEP63, RBM14, SRPRA, MAGI2, TRPC5OS, TRPM1, KLHL20, HPSE2, GCM2, MAP10, TBCA, FLOT2, SSX2IP, ACVR2A, SLC6A14, BTBD1,
CEP19, LHFPL2, KNTC1, DISC1, CRISP3, DNAI4, TRIM13, PIPOX, NEK1, STXBP5, CDYL, UNC93A, TAS2R13, ZDHHC3, TP53, NUDT16, MBNL3, SLC60A2, EGFLAM, ADAMTS1, ITGA4, DCLK1, DTHD1, HLA-DRA, NABP1,
APRG1, SLC5A3, DBR1, IL36RN, MTERF1, TMEM14EP, ZNF527, DLC1, GUCY1A1, WDR36, EPHA10, MBD2, TRAK1, UBA3, SLC22A3, MYCT1, INSC, LIN54, SPZ1, LRRTM2, USP25, NETO1, SLC10A7, KCNA6, ZNF585A,
ATP10D, FAM114A1, TRIM9, ARHGAP40, RNF103, COL5A2, ZNF660, INPP4A, RECQL, B4GALT4, LRRC4C, SLC4A8, NUCKS1, SKA2, RRM2B, GIT2, CLEC6A, DENR, SORCS1, BLTP3B, PIK3C2G, ESM1, APOL6, MSL3, CTSE,
OXTR, C9, ZNF501

Link: http://www.targetscan.org/cgi-bin/targetscan/vert_70/targetscan.cgi?mirg=hsa-miR-508-3p
